Disease: exudative vitreoretinopathy 7
Species: Caenorhabditis elegans
Database: Alliance of Genome Resources disease annotations
Description: An exudative vitreoretinopathy that has material basis in heterozygous mutation in the CTNNB1 gene on chromosome 3p22.1.
Identifier: DOID:0080264
Synonyms: EVR7
Parent terms: is a exudative vitreoretinopathy; is a autosomal dominant disease
Evidence codes: IEA electronic annotation

Associated genes (1):
- hmp-2 (Armadillo/beta-catenin-like repeat protein;Beta-catenin-like protein hmp-2): implicated via orthology, IEA based on CTNNB1 (Hsa)
